Organism: Mus musculus
Source: MSigDB 2026.2.Mm, Mammalian Phenotype Ontology

Members (117):
Ache, Ankfn1, Ap1g1, Arb2a, Ass1, Atg4b, Atp2b2, Atp6v0a4, Atp6v1b1, Axin1, Bdnf, Bmp4, Btbd9, Cables1, Cachd1, Cacna1a, Cacnb4, Cacng2, Camk2a, Cdh23, Celsr1, Cfh, Chd7, Chn1, Clic5,
Cntn1, Cycs, Dnajb9, Drd2, Efnb2, Elmod1, Epg5, Ephb2, Ercc6, Espn, Esrp1, Eya1, Fgf3, Fign, Foxa2, Foxi1, Ftl1, Gabrb3, Gfi1, Gnao1, Gpr88, Grxcr1, Gt(ROSA)26Sor, Hmx2, Hmx3,
Igf2bp1, Jag1, Kcne1, Kcnma1, Kcnq1, Lhfpl5, Lmx1a, Lrig3, Mafb, Map6, Mcoln3, Mctp1, Mir145a, Mir96, Mirc35hg, Myo15a, Myo5a, Myo6, Myo7a, Napa, Ndufs4, Neurod1, Neurod2, Nfe2l2, Nipbl,
Nox3, Noxo1, Nr4a3, Otc, Otog, Otx1, Pcdh15, Phex, Pjvk, Pou3f4, Pou4f3, Rad23b, Rdh10, Rubie, Scn1a, Sgsh, Shank3, Six1, Slc12a2, Slc25a13, Slc26a4, Snai2, Sobp, Sod2, Sox2,
Sox9, Srrm4, Tbx1, Tbx10, Tcf20, Tcirg1, Tmie, Tomt, Trp63, Tshr, Ush1c, Ush1g, Usp18, Wfs1, Whrn, Zeb1, Zpld1

Gene list: MP_CIRCLING
repeated movement in a circle; often associated with inner ear defects
Exact source: MP:0001394
